Gene list: TG(14:1(9Z)/24:0/20:5(5Z,8Z,11Z,14Z,17Z))
Species: Homo sapiens
Database: Harmonizome dataset HMDB Metabolites of Enzymes
Link: http://www.hmdb.ca/metabolites/HMDB47881
Set type: metabolite
Association: protein-metabolite associations by manual literature curation
Measurement: association by literature curation

Genes (34):
- APOA1 (apolipoprotein A1)
- APOA4 (apolipoprotein A4)
- APOA5 (apolipoprotein A5)
- APOB (apolipoprotein B)
- APOC3 (apolipoprotein C3)
- APOE (apolipoprotein E)
- CD36 (CD36 molecule (CD36 blood group))
- CEL (carboxyl ester lipase)
- CES1 (carboxylesterase 1)
- CETP (cholesteryl ester transfer protein)
- CPT1A (carnitine palmitoyltransferase 1A)
- CPT1B (carnitine palmitoyltransferase 1B)
- CPT2 (carnitine palmitoyltransferase 2)
- DGAT1 (diacylglycerol O-acyltransferase 1)
- DGAT2 (diacylglycerol O-acyltransferase 2)
- LIPA (lipase A, lysosomal acid type)
- LIPC (lipase C, hepatic type)
- LIPE (lipase E, hormone sensitive type)
- LIPF (lipase F, gastric type)
- LIPG (lipase G, endothelial type)
- LPL (lipoprotein lipase)
- MGLL (monoglyceride lipase)
- MOGAT1 (monoacylglycerol O-acyltransferase 1)
- MOGAT2 (monoacylglycerol O-acyltransferase 2)
- MOGAT3 (monoacylglycerol O-acyltransferase 3)
- MTTP (microsomal triglyceride transfer protein)
- P4HB (prolyl 4-hydroxylase subunit beta)
- PLB1 (phospholipase B1)
- PNLIP (pancreatic lipase)
- PNLIPRP1 (pancreatic lipase related protein 1)
- PNLIPRP2 (pancreatic lipase related protein 2 (gene/pseudogene))
- PNPLA3 (patatin like domain 3, 1-acylglycerol-3-phosphate O-acyltransferase)
- PNPLA4 (patatin like domain 4, phospholipase and triacylglycerol lipase)
- SLC27A1 (solute carrier family 27 member 1)
